Organism: Danio rerio
Source: Alliance of Genome Resources disease annotations
Evidence codes: IEA electronic annotation

Associated genes (2):
- egf (epidermal growth factor): implicated via orthology, IEA based on EGF (Hsa)
- osgep (O-sialoglycoprotein endopeptidase): implicated via orthology, IEA based on KAE1 (Sce)

Further genes annotated to more specific terms (5):
cldn19, rragd, trpm6, cnnm2b, cnnm2a

Disease: primary hypomagnesemia
A metal metabolism disorder characterized by very low serum magnesium levels often with secondary hypocalcemia with onset typically in the first months of life.
Identifier: DOID:0060879
Synonyms: familial hypomagnesemia with hypercalciuria and nephrocalcinosis; HOMG; magnesium deficiencies; magnesium deficiency; primary familial hypomagnesemia
Parent terms: is a nutritional deficiency disease; is a metal metabolism disorder
Child terms with annotated genes: renal hypomagnesemia 5 with ocular involvement (1); renal hypomagnesemia 4 (1); intestinal hypomagnesemia 1 (1); renal hypomagnesemia 6 (2); renal hypomagnesemia 7, with or without dilated cardiomyopathy (1)
